negative regulation of mRNA splicing, via spliceosome
Xenopus tropicalis, Gene Ontology annotations

Any process that stops, prevents or reduces the rate or extent of mRNA splicing via a spliceosomal mechanism.

Identifier: GO:0048025
Synonyms: down regulation of nuclear mRNA splicing, via spliceosome; down-regulation of nuclear mRNA splicing, via spliceosome; downregulation of nuclear mRNA splicing, via spliceosome; negative regulation of nuclear mRNA splicing, via spliceosome
Parent terms: is a negative regulation of RNA splicing; is a regulation of mRNA splicing, via spliceosome; is a negative regulation of mRNA processing
Regulates: negatively regulates mRNA splicing, via spliceosome
Aspect: biological process
Evidence codes: IBA biological aspect of ancestor; IEA electronic annotation

Genes annotated directly (2):
- pcbp2 (poly(rC) binding protein 2): involved in, IBA
- srsf10 (serine/arginine-rich splicing factor 10): acts upstream of or within, IEA
